DNA N-glycosylase activity
Saccharomyces cerevisiae S288C, Gene Ontology annotations

Catalysis of the removal of damaged bases by cleaving the N-C1' glycosidic bond between the target damaged DNA base and the deoxyribose sugar. The reaction releases a free base and leaves an apurinic/apyrimidinic (AP) site.

Identifier: GO:0019104
Synonyms: DNA glycosylase activity
Parent terms: is a hydrolase activity, hydrolyzing N-glycosyl compounds; is a catalytic activity, acting on DNA
Child terms with annotated genes: oxidized base lesion DNA N-glycosylase activity (3); alkylbase DNA N-glycosylase activity (1); deaminated base DNA N-glycosylase activity (1)
Aspect: molecular function
Evidence codes: IEA electronic annotation

Genes annotated directly (2):
- NTG2 (bifunctional N-glycosylase/AP lyase NTG2): enables, IEA
- NTG1 (bifunctional N-glycosylase/AP lyase NTG1): enables, IEA

Further genes annotated to more specific terms (3):
- UNG1 (uracil-DNA glycosylase)
- OGG1 (8-oxoguanine glycosylase OGG1)
- MAG1 (DNA-3-methyladenine glycosylase II)
